# SLC25A12

Organism: Homo sapiens
Source: miEAA, NPInter precursor

microRNAs (2):
hsa-mir-107, hsa-mir-30c-1
